Organism: Caenorhabditis elegans
Source: WormEnrichr library GO Biological Process AutoRIF
Set type: genes linked to the term through PubMed papers that mention both

Genes (36):
daf-7 nhr-13 sma-6 lagr-1 cyp-25A1 hyl-2 mec-2 cyp-33C8 acs-20 alfa-1 skn-1 gar-3 tat-2 fath-1 nhr-66 daf-16 slcr-46.3 stl-1 nhr-49 tsp-21 tsp-14 nhr-80 ncr-1 pha-4 tsp-12
acs-22 daf-2 manf-1 hyl-1 cyp-13A12 ugt-19 ugt-41 egl-1 ugt-18 ugt-63 ced-9

Gene list: sphingolipid catabolic process (GO:0030149)
